intracellular protein transport (GO:0006886) (part 2 of 2)
Homo sapiens, miEAA, GO Annotations indirect mature

microRNAs, continued:
hsa-miR-3916, hsa-let-7a-2-3p, hsa-miR-451a, hsa-miR-3064-3p, hsa-miR-26a-5p, hsa-miR-3170, hsa-miR-1245b-3p, hsa-miR-548i, hsa-miR-3177-5p, hsa-miR-4463, hsa-miR-6499-5p, hsa-miR-6885-3p, hsa-miR-146b-5p, hsa-miR-454-5p, hsa-miR-4745-5p, hsa-miR-6825-5p, hsa-miR-877-3p, hsa-miR-548b-5p, hsa-miR-211-5p, hsa-miR-197-5p, hsa-miR-4330, hsa-miR-518d-5p, hsa-miR-3678-3p, hsa-miR-6836-3p, hsa-miR-302f,
hsa-miR-507, hsa-let-7i-5p, hsa-miR-6834-3p, hsa-miR-1301-3p, hsa-miR-4714-3p, hsa-miR-4704-3p, hsa-miR-29c-3p, hsa-miR-487a-5p, hsa-miR-130a-5p, hsa-miR-4725-5p, hsa-miR-4465, hsa-miR-1284, hsa-miR-548ap-5p, hsa-miR-548at-5p, hsa-miR-519a-3p, hsa-miR-557, hsa-miR-6129, hsa-miR-216a-3p, hsa-miR-520c-3p, hsa-miR-6876-5p, hsa-miR-7853-5p, hsa-miR-592, hsa-miR-764, hsa-miR-302c-5p, hsa-miR-6736-3p,
hsa-miR-18b-5p, hsa-miR-519a-5p, hsa-miR-6771-3p, hsa-miR-30e-5p, hsa-miR-5586-3p, hsa-miR-7150, hsa-miR-219a-2-3p, hsa-miR-3118, hsa-miR-1912-3p, hsa-miR-6776-3p, hsa-miR-6514-3p, hsa-miR-331-5p, hsa-miR-1915-3p, hsa-miR-1276, hsa-miR-7974, hsa-miR-4449, hsa-miR-93-5p, hsa-miR-4289, hsa-miR-5197-3p, hsa-miR-1288-5p, hsa-miR-98-3p, hsa-miR-5088-5p, hsa-miR-3928-3p, hsa-miR-1260b, hsa-miR-7-1-3p,
hsa-miR-6779-5p, hsa-miR-642a-5p, hsa-miR-6884-3p, hsa-miR-181a-2-3p, hsa-miR-339-5p, hsa-miR-544b, hsa-miR-509-5p, hsa-miR-3117-5p, hsa-miR-218-5p, hsa-miR-589-5p, hsa-miR-328-5p, hsa-miR-1244, hsa-miR-4481, hsa-miR-548ah-5p, hsa-miR-513a-5p, hsa-miR-605-3p, hsa-miR-548f-3p, hsa-miR-6799-5p, hsa-miR-4446-5p, hsa-miR-4746-3p, hsa-miR-450a-1-3p, hsa-miR-95-5p, hsa-miR-4485-5p, hsa-miR-1185-5p, hsa-miR-570-3p,
hsa-miR-3929, hsa-miR-6843-3p, hsa-miR-208a-5p, hsa-miR-548g-3p, hsa-miR-3919, hsa-miR-4697-5p, hsa-miR-328-3p, hsa-miR-34a-5p, hsa-miR-660-5p, hsa-miR-6869-5p, hsa-miR-3672, hsa-miR-4530, hsa-miR-145-3p, hsa-miR-377-3p, hsa-miR-6514-5p, hsa-miR-302d-5p, hsa-miR-4690-5p, hsa-miR-3925-3p, hsa-miR-873-3p, hsa-miR-7113-3p, hsa-miR-597-5p, hsa-miR-302b-3p, hsa-miR-564, hsa-miR-635, hsa-miR-5684,
hsa-miR-6883-5p, hsa-miR-6809-5p, hsa-miR-6812-5p, hsa-miR-6765-3p, hsa-miR-122b-5p, hsa-miR-6823-5p, hsa-miR-4654, hsa-miR-208a-3p, hsa-miR-30c-1-3p, hsa-miR-1321, hsa-miR-3156-5p, hsa-let-7e-5p, hsa-miR-496, hsa-miR-4798-3p, hsa-miR-4529-5p, hsa-miR-27b-3p, hsa-miR-1205, hsa-miR-4784, hsa-miR-342-5p, hsa-miR-589-3p, hsa-miR-6768-3p, hsa-miR-651-3p, hsa-miR-3646, hsa-miR-6857-5p, hsa-miR-5582-3p,
hsa-miR-1468-3p, hsa-miR-4756-5p, hsa-miR-576-5p, hsa-miR-3974, hsa-miR-4520-2-3p, hsa-miR-455-3p, hsa-miR-23b-5p, hsa-miR-3649, hsa-miR-1245a, hsa-miR-3681-3p, hsa-miR-6828-5p, hsa-miR-2052, hsa-miR-3180-5p, hsa-miR-4275, hsa-miR-545-5p, hsa-miR-1229-3p, hsa-miR-6779-3p, hsa-miR-4426, hsa-miR-1289, hsa-miR-3132, hsa-miR-936, hsa-miR-3150a-5p, hsa-miR-6824-3p, hsa-miR-383-3p, hsa-miR-4786-3p,
hsa-miR-7157-5p, hsa-miR-4437, hsa-miR-1307-3p, hsa-miR-3189-3p, hsa-miR-590-3p, hsa-miR-1236-5p, hsa-miR-505-3p, hsa-miR-3140-5p, hsa-miR-133a-3p, hsa-miR-522-3p, hsa-miR-20a-5p, hsa-miR-196a-3p, hsa-miR-4804-3p, hsa-miR-2110, hsa-miR-4703-5p, hsa-miR-122b-3p, hsa-miR-23c, hsa-miR-185-5p, hsa-miR-3620-3p, hsa-miR-1285-5p, hsa-miR-6790-3p, hsa-miR-3655, hsa-miR-8059, hsa-miR-6750-5p, hsa-miR-4505,
hsa-miR-5000-3p, hsa-miR-4286, hsa-miR-5588-3p, hsa-miR-6882-5p, hsa-miR-3689b-3p, hsa-miR-202-3p, hsa-miR-513c-3p, hsa-miR-26a-1-3p, hsa-miR-3150a-3p, hsa-miR-516a-5p, hsa-miR-619-5p, hsa-miR-8485, hsa-miR-143-3p, hsa-miR-26b-5p, hsa-miR-487b-5p, hsa-miR-7844-5p, hsa-miR-3166, hsa-miR-515-3p, hsa-miR-5087, hsa-miR-5186, hsa-miR-136-5p, hsa-miR-6499-3p, hsa-miR-7110-5p, hsa-miR-548h-3p, hsa-miR-3652,
hsa-miR-150-5p, hsa-miR-4514, hsa-miR-6852-3p, hsa-miR-374a-5p, hsa-miR-6800-3p, hsa-miR-518f-5p, hsa-miR-3907, hsa-miR-6502-5p, hsa-miR-15a-3p, hsa-miR-548ak, hsa-miR-1273h-5p, hsa-miR-3665, hsa-miR-129-2-3p, hsa-miR-301a-3p, hsa-miR-548t-3p, hsa-miR-6769b-5p, hsa-miR-6124, hsa-miR-4257, hsa-miR-922, hsa-miR-4797-3p, hsa-miR-19a-5p, hsa-miR-3190-5p, hsa-miR-6760-5p, hsa-miR-433-3p, hsa-miR-4473,
hsa-miR-765, hsa-miR-4696, hsa-miR-216b-5p, hsa-miR-34b-3p, hsa-miR-4739, hsa-miR-5702, hsa-miR-106a-5p, hsa-miR-1264, hsa-miR-548d-5p, hsa-miR-218-1-3p, hsa-miR-513b-3p, hsa-miR-139-5p, hsa-miR-5195-3p, hsa-miR-887-5p, hsa-miR-221-3p, hsa-miR-4537, hsa-miR-4454, hsa-miR-3144-5p, hsa-miR-4259, hsa-miR-548aj-3p, hsa-miR-5187-5p, hsa-miR-216b-3p, hsa-miR-8065, hsa-miR-6748-3p, hsa-miR-4452,
hsa-miR-23a-5p, hsa-miR-1179, hsa-miR-4522, hsa-miR-4678, hsa-miR-1227-3p, hsa-miR-4671-3p, hsa-miR-4506, hsa-miR-542-3p, hsa-miR-4691-3p, hsa-miR-4458, hsa-miR-9-5p, hsa-miR-4475, hsa-miR-548p, hsa-miR-4738-3p, hsa-miR-4680-3p, hsa-miR-2116-3p, hsa-miR-6862-3p, hsa-miR-1908-5p, hsa-miR-4713-3p, hsa-miR-4685-5p, hsa-miR-4693-3p, hsa-miR-23a-3p, hsa-miR-3685, hsa-miR-4697-3p, hsa-miR-6073,
hsa-miR-6891-5p, hsa-miR-3978, hsa-miR-4491, hsa-miR-6822-5p, hsa-miR-4726-3p, hsa-miR-92a-2-5p, hsa-miR-1302, hsa-miR-4429, hsa-miR-4768-5p, hsa-miR-7158-5p, hsa-miR-182-5p, hsa-miR-548ab, hsa-miR-4445-5p, hsa-miR-21-5p, hsa-miR-4764-5p, hsa-miR-4765, hsa-miR-329-3p, hsa-miR-6722-5p, hsa-miR-200b-3p, hsa-miR-4796-3p, hsa-miR-6878-5p, hsa-miR-6764-3p, hsa-miR-24-3p, hsa-miR-320a-3p, hsa-miR-941,
hsa-miR-5694, hsa-miR-6728-3p, hsa-miR-3944-5p, hsa-miR-6882-3p, hsa-miR-6880-5p, hsa-miR-548d-3p, hsa-miR-548az-5p, hsa-miR-3124-3p, hsa-miR-500a-3p, hsa-miR-6755-5p, hsa-miR-550a-3-5p, hsa-miR-221-5p, hsa-miR-619-3p, hsa-miR-504-3p, hsa-miR-93-3p, hsa-miR-4433b-5p, hsa-miR-624-5p, hsa-miR-1228-3p, hsa-miR-596, hsa-miR-142-3p, hsa-miR-520b-3p, hsa-miR-1260a, hsa-miR-6893-5p, hsa-miR-657, hsa-miR-6127,
hsa-miR-8083, hsa-miR-6887-3p, hsa-miR-4699-3p, hsa-miR-759, hsa-miR-375-3p, hsa-miR-4283, hsa-let-7a-3p, hsa-miR-939-5p, hsa-miR-6761-5p, hsa-miR-6812-3p, hsa-miR-511-3p, hsa-miR-548au-5p, hsa-miR-3122, hsa-miR-4641, hsa-miR-5010-5p, hsa-miR-4762-3p, hsa-miR-504-5p, hsa-miR-8076, hsa-miR-1915-5p, hsa-miR-138-2-3p, hsa-miR-3125, hsa-miR-4634, hsa-miR-1304-3p, hsa-miR-4311, hsa-miR-224-3p,
hsa-miR-302e, hsa-miR-199a-5p, hsa-miR-4662b, hsa-miR-3680-3p, hsa-miR-3184-5p, hsa-miR-7158-3p, hsa-miR-6735-3p, hsa-miR-210-5p, hsa-miR-30e-3p, hsa-miR-4706, hsa-miR-6832-5p, hsa-let-7c-5p, hsa-miR-548aa, hsa-miR-219a-1-3p, hsa-miR-483-5p, hsa-miR-6828-3p, hsa-miR-3664-3p, hsa-miR-424-5p, hsa-miR-4710, hsa-miR-6875-3p, hsa-miR-670-3p, hsa-miR-6848-5p, hsa-miR-6500-3p, hsa-miR-4717-5p, hsa-miR-519c-3p,
hsa-miR-5680, hsa-miR-6870-5p, hsa-miR-1185-2-3p, hsa-miR-135a-5p, hsa-miR-2681-3p, hsa-miR-1253, hsa-miR-7515, hsa-miR-8080, hsa-miR-577, hsa-miR-4749-5p, hsa-miR-4793-3p, hsa-miR-3186-5p, hsa-miR-548h-5p, hsa-miR-892c-3p, hsa-miR-548l, hsa-miR-449b-3p, hsa-miR-6747-3p, hsa-miR-3175, hsa-miR-548al, hsa-miR-548n, hsa-miR-588, hsa-miR-4639-3p, hsa-miR-539-5p, hsa-miR-149-3p, hsa-miR-219b-3p,
hsa-miR-3613-3p, hsa-miR-376b-3p, hsa-miR-593-5p, hsa-miR-5196-5p, hsa-miR-4445-3p, hsa-miR-367-3p, hsa-miR-548aw, hsa-miR-326, hsa-miR-2355-5p, hsa-miR-4460, hsa-miR-6751-5p, hsa-miR-548q, hsa-miR-6827-5p, hsa-miR-559, hsa-miR-148a-3p, hsa-miR-98-5p, hsa-miR-4756-3p, hsa-miR-6886-3p, hsa-miR-4457, hsa-miR-2861, hsa-miR-6884-5p, hsa-miR-519b-5p, hsa-miR-3663-5p, hsa-miR-655-3p, hsa-miR-6754-5p,
hsa-miR-7111-3p, hsa-miR-6784-3p, hsa-miR-4731-3p, hsa-miR-28-5p, hsa-miR-7154-5p, hsa-miR-4278, hsa-miR-6746-5p, hsa-miR-6752-5p, hsa-miR-3136-3p, hsa-miR-939-3p, hsa-miR-6891-3p, hsa-miR-6865-3p, hsa-miR-513a-3p, hsa-miR-615-3p, hsa-miR-4482-5p, hsa-miR-4490, hsa-miR-1225-3p, hsa-miR-3169, hsa-miR-124-3p, hsa-miR-3606-3p, hsa-miR-548ac, hsa-miR-493-3p, hsa-miR-5004-3p, hsa-miR-4701-5p, hsa-miR-3688-5p,
hsa-miR-6756-5p, hsa-miR-6072, hsa-miR-4539, hsa-miR-648, hsa-miR-6820-5p, hsa-miR-6721-5p, hsa-miR-6837-5p, hsa-miR-6769b-3p, hsa-miR-106b-5p, hsa-miR-708-5p, hsa-miR-1270, hsa-miR-4724-5p, hsa-miR-6785-5p, hsa-miR-33a-5p, hsa-miR-6731-5p, hsa-miR-211-3p, hsa-miR-330-5p, hsa-miR-4715-3p, hsa-miR-548u, hsa-miR-523-5p, hsa-miR-5094, hsa-miR-4716-5p, hsa-miR-4524b-5p, hsa-miR-92a-3p, hsa-miR-4313,
hsa-miR-190a-3p, hsa-miR-320d, hsa-miR-194-3p, hsa-miR-4315, hsa-miR-146a-5p, hsa-miR-944, hsa-miR-6773-5p, hsa-miR-138-5p, hsa-miR-7111-5p, hsa-miR-6810-5p, hsa-miR-367-5p, hsa-miR-6773-3p, hsa-miR-744-5p, hsa-miR-3914, hsa-miR-132-3p, hsa-miR-5009-3p, hsa-miR-767-5p, hsa-miR-15b-3p, hsa-miR-6781-3p, hsa-miR-6515-3p, hsa-miR-5695, hsa-miR-4726-5p, hsa-miR-548ae-3p, hsa-miR-6807-5p, hsa-miR-6859-3p,
hsa-miR-3154, hsa-miR-4802-5p, hsa-miR-149-5p, hsa-miR-27b-5p, hsa-miR-296-3p, hsa-miR-4435, hsa-miR-6733-5p, hsa-miR-335-5p, hsa-miR-6738-5p, hsa-miR-33b-5p, hsa-miR-369-3p, hsa-miR-627-3p, hsa-miR-6507-5p, hsa-miR-155-5p, hsa-miR-6791-5p, hsa-miR-122-5p, hsa-miR-6873-3p, hsa-miR-192-3p, hsa-miR-5689, hsa-miR-2113, hsa-miR-4664-5p, hsa-miR-224-5p, hsa-miR-19a-3p, hsa-miR-578, hsa-miR-5692c,
hsa-miR-512-3p, hsa-miR-1238-3p, hsa-miR-3909, hsa-miR-7113-5p, hsa-miR-382-3p, hsa-miR-6813-3p, hsa-miR-96-3p, hsa-miR-125b-2-3p, hsa-miR-223-5p, hsa-miR-4276, hsa-miR-3690, hsa-miR-338-5p, hsa-miR-105-5p, hsa-miR-4252, hsa-miR-4707-3p, hsa-miR-4668-3p, hsa-miR-4677-5p, hsa-miR-1267, hsa-miR-188-5p, hsa-miR-5002-5p, hsa-miR-3668, hsa-miR-4795-3p, hsa-miR-5188, hsa-miR-4494, hsa-miR-4768-3p,
hsa-miR-5196-3p, hsa-miR-512-5p, hsa-miR-513c-5p, hsa-miR-708-3p, hsa-miR-129-1-3p, hsa-miR-6798-3p, hsa-miR-3130-5p, hsa-miR-1281, hsa-miR-4651, hsa-miR-661, hsa-miR-3674, hsa-miR-4474-3p, hsa-miR-629-3p, hsa-miR-5692b, hsa-miR-4658, hsa-miR-3689a-3p, hsa-miR-4689, hsa-miR-4466, hsa-miR-548bb-5p, hsa-miR-6794-3p, hsa-miR-5587-5p, hsa-miR-101-3p, hsa-miR-545-3p, hsa-miR-99a-5p, hsa-miR-3148,
hsa-miR-942-3p, hsa-miR-6853-3p, hsa-miR-7705, hsa-miR-532-5p, hsa-miR-4428, hsa-miR-6747-5p, hsa-miR-4310, hsa-miR-6133, hsa-miR-640, hsa-miR-4531, hsa-miR-3134, hsa-miR-6805-5p, hsa-miR-6873-5p, hsa-miR-607, hsa-miR-3152-3p, hsa-miR-4480, hsa-miR-454-3p, hsa-miR-2115-3p, hsa-miR-4433b-3p, hsa-miR-548e-3p, hsa-miR-6769a-5p, hsa-miR-1183, hsa-miR-513b-5p, hsa-miR-3658, hsa-miR-3188,
hsa-miR-653-3p, hsa-miR-4328, hsa-miR-1252-3p, hsa-miR-4273, hsa-miR-1226-5p, hsa-miR-296-5p, hsa-miR-519c-5p, hsa-miR-548ah-3p, hsa-miR-548g-5p, hsa-miR-500b-3p, hsa-miR-6509-3p, hsa-miR-1275, hsa-miR-8069, hsa-miR-5003-3p, hsa-miR-3198, hsa-miR-3928-5p, hsa-miR-6803-5p, hsa-miR-195-3p, hsa-miR-8063, hsa-miR-4322, hsa-miR-4510, hsa-miR-4324, hsa-miR-663a, hsa-miR-6799-3p, hsa-miR-6840-3p,
hsa-miR-6832-3p, hsa-miR-135b-5p, hsa-miR-505-5p, hsa-miR-1271-3p, hsa-miR-7851-3p, hsa-miR-548m, hsa-miR-4755-3p, hsa-miR-4757-5p, hsa-miR-802, hsa-miR-4694-5p, hsa-miR-5579-3p, hsa-miR-30a-5p, hsa-miR-4446-3p, hsa-miR-3202, hsa-miR-6742-3p, hsa-miR-6756-3p, hsa-miR-3680-5p, hsa-miR-8071, hsa-miR-4500, hsa-miR-5696, hsa-miR-24-1-5p, hsa-miR-4648, hsa-miR-1303, hsa-miR-3650, hsa-miR-1229-5p,
hsa-miR-4667-3p, hsa-miR-335-3p, hsa-miR-4649-3p, hsa-miR-365b-3p, hsa-miR-1204, hsa-miR-6512-5p, hsa-miR-4778-3p, hsa-miR-6848-3p, hsa-miR-6083, hsa-miR-4773, hsa-miR-3689d, hsa-miR-6132, hsa-miR-506-5p, hsa-miR-6780b-5p, hsa-miR-4657, hsa-miR-17-5p, hsa-miR-203b-5p, hsa-miR-212-5p, hsa-miR-1296-5p, hsa-miR-4672, hsa-miR-3908, hsa-miR-525-5p, hsa-miR-8077, hsa-miR-515-5p, hsa-miR-4732-3p,
hsa-miR-4434, hsa-miR-6741-3p, hsa-miR-548e-5p, hsa-miR-8087, hsa-miR-6855-5p, hsa-miR-3913-5p, hsa-miR-29a-3p, hsa-miR-548as-5p, hsa-miR-2392, hsa-miR-4793-5p, hsa-miR-4521, hsa-miR-376c-3p, hsa-miR-6854-5p, hsa-miR-3934-5p, hsa-miR-7151-5p, hsa-miR-106a-3p, hsa-miR-6835-5p, hsa-miR-6811-5p, hsa-miR-4319, hsa-miR-618, hsa-miR-5739, hsa-miR-2467-5p, hsa-miR-4441, hsa-miR-4282, hsa-miR-3151-5p,
hsa-miR-4472, hsa-miR-100-3p, hsa-miR-498-5p, hsa-miR-8053, hsa-miR-485-5p, hsa-miR-3688-3p, hsa-miR-16-1-3p, hsa-miR-5591-5p, hsa-miR-548ax, hsa-miR-4270, hsa-miR-5697, hsa-miR-6089, hsa-miR-4663, hsa-miR-1292-5p, hsa-miR-6513-5p, hsa-miR-34c-3p, hsa-miR-6866-3p, hsa-miR-4516, hsa-miR-4320, hsa-miR-4748, hsa-miR-1257, hsa-miR-411-5p, hsa-miR-5591-3p, hsa-miR-4476, hsa-miR-212-3p,
hsa-miR-140-3p, hsa-miR-2276-3p, hsa-miR-323a-3p, hsa-miR-4432, hsa-miR-875-5p, hsa-miR-1249-3p, hsa-miR-6730-3p, hsa-miR-16-2-3p, hsa-miR-127-3p, hsa-miR-4524a-3p, hsa-miR-1298-3p, hsa-miR-3609, hsa-miR-5195-5p, hsa-miR-3925-5p, hsa-miR-520f-5p, hsa-miR-4714-5p, hsa-miR-302b-5p, hsa-miR-1296-3p, hsa-miR-96-5p, hsa-miR-499a-5p, hsa-miR-4799-5p, hsa-miR-6801-3p, hsa-miR-6783-3p, hsa-miR-548o-5p, hsa-miR-299-5p,
hsa-miR-4763-3p, hsa-miR-23b-3p, hsa-miR-495-3p, hsa-miR-181a-5p, hsa-miR-1237-3p, hsa-miR-877-5p, hsa-miR-6829-3p, hsa-miR-4482-3p, hsa-miR-6796-5p, hsa-miR-1233-3p, hsa-miR-1193, hsa-miR-4789-3p, hsa-miR-3130-3p, hsa-miR-32-3p, hsa-miR-3617-3p, hsa-miR-4680-5p, hsa-miR-6770-3p, hsa-miR-4682, hsa-miR-5571-5p, hsa-miR-7160-3p, hsa-miR-3935, hsa-miR-889-5p, hsa-miR-449a, hsa-miR-4700-5p, hsa-miR-4787-5p,
hsa-miR-6504-3p, hsa-miR-8066, hsa-miR-548c-3p, hsa-miR-4447, hsa-miR-6817-3p, hsa-miR-6819-5p, hsa-miR-3187-3p, hsa-miR-4507, hsa-miR-197-3p, hsa-miR-6769a-3p, hsa-miR-539-3p, hsa-miR-5007-5p, hsa-let-7g-3p, hsa-miR-3689c, hsa-miR-4295, hsa-miR-6749-3p, hsa-miR-204-5p, hsa-miR-548aj-5p, hsa-miR-4300, hsa-miR-30c-2-3p, hsa-miR-196b-5p, hsa-miR-4761-5p, hsa-miR-298, hsa-miR-3127-3p, hsa-miR-361-5p,
hsa-miR-4709-3p, hsa-miR-6759-5p, hsa-miR-519b-3p, hsa-miR-3622b-5p, hsa-miR-1265, hsa-miR-522-5p, hsa-miR-4722-3p, hsa-miR-29b-1-5p, hsa-miR-3677-3p, hsa-miR-19b-1-5p, hsa-miR-6788-5p, hsa-miR-1250-3p, hsa-miR-548k, hsa-miR-6804-5p, hsa-miR-6839-5p, hsa-miR-7849-3p, hsa-miR-497-3p, hsa-miR-6867-5p, hsa-let-7a-5p, hsa-miR-3143, hsa-miR-1-3p, hsa-miR-642a-3p, hsa-miR-128-3p, hsa-miR-450b-3p, hsa-miR-4700-3p,
hsa-miR-571, hsa-miR-3529-3p, hsa-miR-6730-5p, hsa-miR-10b-5p, hsa-miR-6726-5p, hsa-miR-5681a, hsa-miR-4779
